# salivary gland

Organism: Drosophila melanogaster
Source: Alliance of Genome Resources curated wild-type expression
Further genes annotated only to more specific terms: 712

Paired secretory organ connected to the atrium via the salivary duct. It is essentially composed of two cell types: cuboidal epithelial duct cells that form tubes connecting the secretory cells to the larval mouth; and secretory cells that synthesize and secrete high levels of protein (Andrew et al., 2000).

Genes expressed here (65):
- Ank (Ankyrin): (larval stage, protein expression) PMID:9348534
- Apc2 (Adenomatous polyposis coli 2): (third instar larval stage, immunohistochemistry) PMID:10473121
- Atg2 (Autophagy-related 2): (pupal stage, northern) PMID:12593803
- Atg4b (Autophagy-related 4b): (pupal stage, northern) PMID:12593803
- Atg5 (Autophagy-related 5): (pupal stage, northern) PMID:12593803
- Atg7 (Autophagy-related 7): (pupal stage, northern) PMID:12593803
- Atg9 (Autophagy-related 9): (pupal stage, northern) PMID:12593803
- Atpalpha (Na pump alpha subunit): (third instar larval stage, in situ reporter) PMID:11691629
- br (broad): (prepupal stage P2, immunohistochemistry) PMID:11755053; (prepupal stage P3, immunohistochemistry) PMID:11755053; 1 more
- Buffy (buffy): (pupal stage, northern) PMID:12593803
- bun (bunched): (pupal stage, northern) PMID:12593803
- Cat (Catalase): (larval stage, immunohistochemistry) PMID:15101064; (pupal stage, immunohistochemistry) PMID:15101064; 1 more
- cav (caravaggio): (third instar larval stage, in situ reporter) PMID:20679394
- CG2865 (uncharacterized protein): (pupal stage, northern) PMID:12593803
- CG3650 (uncharacterized protein): (pupal stage, northern) PMID:12593803
- CG5254 (uncharacterized protein): (pupal stage, northern) PMID:12593803
- Corp (Companion of reaper): (pupal stage, northern) PMID:12593803
- CrebA (Cyclic-AMP response element binding protein A): (late embryonic stage, in situ reporter) PMID:9178009; (embryonic stage 12, in situ reporter) PMID:9178009; 14 more
- crp (cropped): (third instar larval stage, western) PMID:10438607
- crq (croquemort): (pupal stage P5, immunohistochemistry) PMID:14668412
- Csk (C-terminal Src kinase): (pupal stage, northern) PMID:12593803
- Diap1 (Death-associated inhibitor of apoptosis 1): (third instar larval stage, western) PMID:21035895; (pupal stage P5, immunohistochemistry) PMID:21035895; 2 more
- dpp (decapentaplegic): (third instar larval stage, in situ reporter) PMID:12466195
- Drice (Death related ICE-like caspase): (pupal stage P5, immunohistochemistry) PMID:14668412; (pupal stage P5, western) PMID:21035895; 7 more
- Dronc (Death regulator Nedd2-like caspase): (third instar larval stage, western) PMID:21035895; (prepupal stage P4(ii), western) PMID:21035895; 4 more
- dsf (dissatisfaction): (third instar larval stage, in situ reporter) PMID:11977984
- ebi (ebi): (third instar larval stage, protein expression) PMID:10215623
- Ect3 (Ectoderm-expressed 3): (pupal stage, northern) PMID:12593803
- Eip93F (Ecdysone-induced protein 93F): (prepupal stage P4(ii), immunohistochemistry) PMID:22308414
- escl (escl): (larval stage, immunohistochemistry) PMID:18048023
- ftz-f1 (ftz transcription factor 1): (pharate adult stage P14, immunohistochemistry) PMID:24611773
- grim (grim): (pupal stage P5, immunohistochemistry) PMID:21035895; (prepupal stage P4(ii), immunohistochemistry) PMID:21035895; 1 more
- hid (head involution defective): (pupal stage P5, immunohistochemistry) PMID:21035895; (third instar larval stage, immunohistochemistry) PMID:21035895; 1 more
- how (held out wings): (prepupal stage P1, northern) PMID:16732586; (prepupal stage P1, immunohistochemistry) PMID:16732586
- Ipk2 (Inositol phosphate kinase 2): (third instar larval stage, protein expression) PMID:15322119
- jal (jalapeno): (embryonic stage 13, in situ reporter) PMID:7907545
- kst (karst): (larval stage, protein expression) PMID:9348534
- Lam (Lamin): (pupal stage P5, western) PMID:14668412; (prepupal stage P4, western) PMID:14668412; 2 more
- LKRSDH (Lysine ketoglutarate reductase/saccharopine dehydrogenase): (pupal stage, northern) PMID:12593803
- lqfR (liquid facets-Related): (embryonic stage, immunohistochemistry) PMID:22043285
- Mmp1 (Matrix metalloproteinase 1): (pupal stage, northern) PMID:12593803
- MsrA (Methionine sulfoxide reductase A): (wandering third instar larval stage, in situ reporter) PMID:12466195
- Nup205 (Nucleoporin 205kD): (pupal stage, in situ reporter) PMID:18245337
- pnr (pannier): (third instar larval stage, in situ reporter) PMID:15507447
- px (plexus): (third instar larval stage, immunohistochemistry) PMID:10556047
- RapGAP1 (Rap GTPase activating protein 1): (pupal stage, in situ reporter) PMID:11856529; (larval stage, in situ reporter) PMID:11856529; 1 more
- Rich (RIC1 homolog): (pupal stage P6, in situ reporter) PMID:21835342
- rpr (reaper): (pupal stage, northern) PMID:12593803
- rst (roughest): (prepupal stage P4, immunohistochemistry) PMID:19415632; (prepupal stage P3, immunohistochemistry) PMID:19415632
- scny (scrawny): (pupal stage, northern) PMID:12593803
- sens (senseless): (embryonic stage 14, immunohistochemistry) PMID:10975525; (embryonic stage 11, immunohistochemistry) PMID:10975525; 5 more
- Sgs3 (Salivary gland secretion 3): (wandering third instar larval stage, in situ reporter) PMID:12466195
- Sgs4 (Salivary gland secretion 4): (larval stage, in situ reporter) PMID:9788872; (larval stage, in situ reporter) PMID:10625538
- Sgs8 (Salivary gland secretion 8): (third instar larval stage, northern) PMID:6279311
- Sod1 (Superoxide dismutase 1): (adult stage, immunohistochemistry) PMID:15019982; (P-stage, immunohistochemistry) PMID:15019982
- Sox14 (Sox box protein 14): (prepupal stage P1, immunohistochemistry) PMID:20803583
- Start1 (Start1): (third instar larval stage, RT-PCR) PMID:14745013
- Strica (Ser/Thr-rich caspase): (pupal stage, northern) PMID:12593803
- su(sable) (suppressor of sable): (third instar larval stage, immunohistochemistry) PMID:9121479
- Su(var)3-7 (Suppressor of variegation 3-7): (third instar larval stage, immunohistochemistry) PMID:16463146
- Timp (Tissue inhibitor of metalloproteases): (pupal stage, northern) PMID:12593803
- Tlk (Tousled-like kinase): (larval stage, immunohistochemistry) PMID:14561777
- tna (tonalli): (third instar larval stage, immunohistochemistry) PMID:23620817
- Ugt36D1 (UDP-glycosyltransferase family 36 member D1): (pupal stage, northern) PMID:12593803
- uri (unconventional prefoldin RPB5 interactor): (larval stage, immunohistochemistry) PMID:18412953; (embryonic stage, immunohistochemistry) PMID:18412953

Identifier: FBbt:00005382
Parent terms: is a gland; part of foregut
Child terms with annotated genes: embryonic/larval salivary gland (731); adult salivary gland (19)
